Organism: Schizosaccharomyces pombe
Source: Gene Ontology annotations
Aspect: biological process
Evidence codes: IBA biological aspect of ancestor; IEA electronic annotation; IMP mutant phenotype

Genes annotated directly (5):
- sgo1 (shugoshin Sgo1): involved in, IEA
- sgo2 (shugoshin Sgo2): involved in, IEA
- moa1 (meikin): involved in, IMP PMID:12748297
- ccq1 (shelterin complex HEAT repeat subunit Ccq1): involved in, IMP PMID:15546621
- nuf2 (protein Nuf2): involved in, IBA

Further genes annotated to more specific terms (68):
spc25, rec11, rap1, dad3, klp2, dad1, csi1, spc7, dam1, bqt3, hhp2, dis1, par1, dad5, kms1, ndc80, cut7, rik1, rec12, swi6, ppa2, dad2, hhp1, psm3, plo1,
rad21, hta2, pkl1, bub1, alp7, pds5, cut2, spc24, cut1, paa1, taz1, bqt4, cdc2, pli1, mde4, bqt2, mis12, meu13, mis13, sad1, wpl1, hta1, spc34, spc19, csm1,
sos7, duo1, mcp6, mph1, dad4, rec8, spo6, raf1, ark1, hrk1, rec7, alp14, ase1, ask1, bqt1, spo4, dhc1, nnf1

GO term: meiotic chromosome segregation
The process in which genetic material, in the form of chromosomes, is organized into specific structures and then physically separated and apportioned to two or more sets during M phase of the meiotic cell cycle.
Identifier: GO:0045132
Parent terms: is a nuclear chromosome segregation; is a meiotic cell cycle process; part of meiotic nuclear division
Child terms with annotated genes: meiotic chromosome movement towards spindle pole (10); homologous chromosome segregation (56); meiotic sister chromatid segregation (5); meiotic spindle elongation (1); meiotic chromosome separation (4); meiotic metaphase chromosome alignment (29); meiotic spindle assembly (6)
